GO term: respiratory chain complex IV
Species: Rattus norvegicus
Database: Gene Ontology annotations
Description: A part of the respiratory chain, containing the 13 polypeptide subunits of cytochrome c oxidase, including cytochrome a and cytochrome a3. Catalyzes the oxidation of reduced cytochrome c by dioxygen (O2).
Identifier: GO:0045277
Synonyms: cytochrome c oxidase complex
Parent terms: is a cytochrome complex; is a respiratory chain complex; is a transmembrane transporter complex; is a oxidoreductase complex
Aspect: cellular component
Evidence codes: IBA biological aspect of ancestor; IDA direct assay; IEA electronic annotation; ISO sequence orthology; ISS sequence or structural similarity

Genes annotated directly (12):
- Cox6a1 (cytochrome c oxidase subunit 6A1): part of, IBA; ISO
- Cox6a2 (cytochrome c oxidase subunit 6A2): part of, IBA; ISO
- Cox6b1 (cytochrome c oxidase subunit 6B1): part of, IBA; ISO
- Cox6c (cytochrome c oxidase subunit 6C): part of, IEA; ISO
- Cox7a1 (cytochrome c oxidase subunit 7A1): part of, IEA; ISO
- Cox7a2 (cytochrome c oxidase subunit 7A2): part of, IEA; ISO
- Cox7b (cytochrome c oxidase subunit 7B): part of, IBA; IEA; ISO
- Cox7b2 (cytochrome c oxidase subunit 7B2): part of, IBA; IEA
- Coxfa4 (cytochrome c oxidase associated subunit FA4): part of, IDA PMID:30361421; ISO
- mt-Co1 (cytochrome c oxidase I, mitochondrial): part of, IEA; ISS; IBA; ISO
- mt-Co2 (cytochrome c oxidase II, mitochondrial): part of, ISS; IBA; IEA; ISO
- mt-Co3 (cytochrome c oxidase III, mitochondrial): part of, ISS; IEA; ISO

Genes annotated directly: part of, IEA (4):
- ENSRNOG00000069425
- Cox7a2l (cytochrome c oxidase subunit 7A2 like)
- Cox6b2 (cytochrome c oxidase subunit 6B2)
- ENSRNOG00000066702

Genes annotated directly: part of, IEA; IBA; ISO (6):
- Cox4i1 (cytochrome c oxidase subunit 4i1)
- Cox5b (cytochrome c oxidase subunit 5B)
- Cox8a (cytochrome c oxidase subunit 8A)
- Cox7cl1 (cytochrome c oxidase subunit 7C like 1)
- Cox5a (cytochrome c oxidase subunit 5A)
- Cox7c (cytochrome c oxidase subunit 7C)

Genes annotated directly: part of, IEA; IBA (4):
Cox4i2, Cox8b, Cox8c, LOC100361008
